Organism: Homo sapiens
Source: ChEA3 tissue library, liver
Content: genes co-expressed with the factor in samples of this tissue

Co-expressed genes (300):
MEX3A, RP11-746P2.3, SLC29A2, RP11-569G9.7, VTI1BP3, RP1-52J10.9, OR13Z2P, AF003529.2, PIGU, AC090954.5, PLCG1, RP3-437C15.1, AC125238.3, PLD2, RP11-59O2.1, RP11-639F1.2, TEX44, NT5C3B, PHYHIPL, NAGPA, GLUD2, MYCN, GPN2, RHBG, CYP4F33P,
VPS33B, KPRP, UBQLN4, PNMA3, ZFHX2, GPR119, RP11-397A15.4, RP1-159A19.3, RP11-160N1.11, LA16C-360H6.2, SOAT2, CH17-39B16.2, ZMYM3, ABCD1P2, ALDH7A1P4, PIGZ, RP1-203P18.1, MRPL40P1, MACROH2A2, XXBAC-B562F10.12, HNRNPA3P3, SALL2, KLHL23, VWA5B2, FATE1,
LCE3A, RP11-96L14.8, GPC3, PMF1, DCAF12L2, TIMCC, RPL27AP, RP5-1068H6.1, SSR2, ZNF385C, FAM3B, LHX1, SAMD7, HS6ST1, U82670.9, RPL23AP6, ZNF620, AIFM3, IGFBPL1, RP11-281O15.7, HMGN2P15, POU2AF3, OR6B1, CTC-512J14.1, RPS7,
MESTP4, L3MBTL1, GPATCH3, MTND1P28, RANP4, XKR8, AC138028.1, RP5-1187M17.10, RPL39P3, RPL6P5, AL109927.1, HSPB1P1, SMG5, IGLVIVOR22-1, RPS4XP11, AC097533.1, RP11-467L13.4, TUBA5P, ZNF48, RP11-90D4.4, MSH5, CLN3, SPSB2, MTA3, AC010468.1,
CSN2, TRIB2, ATP6V1G1P3, CHRND, KRT74, RPS3AP1, RP11-583F2.6, SP5, RPL35AP, FGFBP3, RSL24D1P3, B4GAT1, ZNF764, ZNF74, CACNB4, HMGN1, MKS1, RP11-49C9.2, DFFA, MVD, ZDHHC16, OLA1, ZSCAN16, MIEF2, AC018641.7,
VIL1, VN1R91P, SULT1C2, TRIM71, BCAM, QARS, RP11-40C6.2, CYCSP51, WDR6, ZDHHC9, DKK1, NSDHL, AC079781.7, ERP29, RP11-201K10.3, GLMP, TARBP1, ZBTB12, ZNF263, CEACAM22P, MRPL9, OSGEP, DMAC2, SMPD4, SAPCD1,
NEU1, DUSP9, TSACC, ZNF449, PRPSAP2, TRIM24, BRPF3, NCAPD2P1, NGRN, SACK1C, TEKT2, RP11-746P2.5, RPS3AP44, SLC25A14, CDK5RAP1, SALL4P7, C2orf15, B4GALT3, RP11-231P20.6, EXD2, ZNF180, LGR5, HTATSF1, CRYBG2, ACP1,
ABCD4, ZBTB9, RAB11FIP4, BCORL1, KCNJ10, RNF216P1, KRTAP10-2, DCDC2C, VAT1, MSTO2P, PRND, RP11-374M1.9, KDF1, AC016700.6, UBE3D, SHLD1, MAP7D2, SPMIP5, APTX, HS6ST2, RP13-685P2.7, PELP1, NECTIN2, AKAP8L, MRPL18,
ZNF280C, SAGE2P, UGGT1, DPP10, CRB3, ZNF555, ARHGEF2, GLRXP1, ABCC10, EFCAB8, RPAP1, RP11-39C10.1, NR6A1, CCT3, AC093166.4, ZNF391, C11orf98, PPM1H, ETV4, NELFE, DGAT1, EPCAM, AC005251.3, AL590762.7, RPN2,
SPATC1L, PYCR1, BCAP31, RP3-417G15.1, TUBD1, GAPDHP22, AHCY, TIGD4, PRSS40A, SLC39A7, CCDC163, TTC39A, SUPT3H, B3GALT1, RTL8A, RAC3, TYRO3, CHRNA7, KDELR1, MAPK13, INAVA, H1-0, PARP2, MAGED4B, CDPF1,
LRTM2, SMARCD1, DAGLA, VPS33A, CNOT11, RP11-475I24.1, TMEM69, PABPC1L, MYH3, BEX1, PICK1, MARVELD3, SMARCB1, FANCG, TMEM97, ZNF222, COX17P1, NPFF, ADPRS, FBXL12, ARID1A, PTGDR2, CHD6, PKDCC, PLEKHJ1,
RAB15, BGLAP, VPS37C, EIPR1, KLHL22, PRKCZ, IGF2BP2, GPS1, H4C12, PIGH, ZSWIM5, SPINT1, CASKIN1, WDR73, DHRS11, KASH5, MIER2, ZSWIM3, ZNF646, NFRKB, ST8SIA3, TRMO, RP1-138B7.4, AARS2, PATZ1

Transcription factor: ZSCAN2 (zinc finger and SCAN domain containing 2)
